Organism: Homo sapiens
Source: Harmonizome dataset CCLE Cell Line Gene CNV Profiles
Set type: cell line
Association: gene-cell line associations by copy number variation of gene across cell lines
Measurement: copy number variation by microarray

High copy number (1479):
ST6GALNAC3, IRAK1BP1, HMGN3-AS1, PHIP, HMGN3, HTR1B, ARID5A, KANSL3, NEURL3, NCAPH, FER1L5, SEMA4C, LMAN2L, ANKRD39, ANKRD23, CNNM3, CNNM4, MIR3127, ITPRIPL1, SNRNP200, CIAO1, TMEM127, STARD7-AS1, C2orf92, ZAP70,
ACTR1B, STARD7, COX5B, IYD, PROM2, MRPS5, ZNF514, ZNF2, MAL, TEKT4, LOC442028, ANKRD20A8P, FAM95A, ULBP3, RAET1E-AS1, RAET1K, RAET1E, RAET1G, RAET1L, ULBP2, ULBP1, PPP1R14C, LOC100128176, NUP43, KATNA1,
LRP11, ZC3H12D, SUMO4, PPIL4, PCMT1, UST, DCPH1, ZBTB2, MYCT1, VIP, FBXO5, MTRF1L, RGS17, AFF3, AKAP12, MTHFD1L, SLC5A7, FAM178B, ADRA2B, ASTL, DUSP2, GPAT2, FAHD2CP, MRPS30, VWA3B,
FAHD2B, COL12A1, LOC100506804, COX7A2, CDC50A, GINM1, FILIP1, TRIM43, TAB2, RMND1, TRIM43B, EIF5B, REV1, SYNE1, OGFRL1, TMEM131, FGF10, PTPRQ, SENP6, FAHD2A, KCNIP3, MIR4282, RIMS1, CCDC170, MIR30A,
MIR30C2, LINC00472, AKR7A2P1, CD109, EEF1A1, KHDC3L, OOEP, DDX43, SLC17A5, KHDC1, DPPA5, KHDC1L, KCNQ5-AS1, MYO6, SASH1, HENMT1, EEIG2, LATS1, TAFA3, RHOC, MOV10, PPM1J, CAPZA1, CGAS, MTO1,
SLC16A1, KCNA3, KCNQ5, ERVMER34-1, MIR4449, SNORA26, DANCR, SMAP1, B3GAT2, LRRC66, SGCB, LRIG2, BEX5, NXF5, TCEAL2, TCEAL6, RAB9B, ZMAT1, RBM15, LOC440600, KCNC4, PROK1, SLC16A4, LAMTOR5, CYMP,
KCNA2, KCNA10, IMPG1, CEPT1, DRAM2, LRIF1, CD53, WDR77, C1orf162, LINC01160, CHI3L2, DENND2D, OVGP1, CIMAP3, PGBP, FNDC7, PRPF38B, PRMT6, DCUN1D4, USP46, EBLN3P, SPATA18, LOC643441, ZCCHC18, LOC286437,
ARMCX5, TMSB15A, NXF4, GPRASP2, GPRASP1, FAM199X, PLP1, TSC22D3, ESX1, ARMCX5-GPRASP2, GPRASP3, TEX13A, RIPPLY1, PRPS1, CLDN2, ALDH1B1, IGFBPL1, ANKRD36B, FAM201A, ANKRD18A, FAM95C, CSF1, SLC6A17, RAP1A, DDX20,
INKA2-AS1, INKA2, NINJ2, ATP5PB, TOMM5, MIR4476, MIR4475, ZBTB5, UBL4B, ZCCHC7, STRIP1, ALX3, AHCYL1, SLC16A2, BEX1, LINC00630, RAB40AL, NXF3, MID2, TEX13B, RADX, PWWP3B, DNAAF6, RBM41, NUP62CL,
POLR1E, SHB, GSTM3, EPS8L3, EXOSC3, SLC25A51, DCAF10, MIR4540, SPATA42, STXBP3, AKNAD1, GSTM5, MIR4256, WNT2B, NTNG1, FRMPD1, PRB3, GRHPR, FBXO10, TRMT10B, TMEM31, SLC25A53, GLRA4, TBC1D8B, RNF128,
ZBTB7A, PIAS4, GSTM4, RAD52, GSTM1, ESR1, GPSM2, TMEM167B, TAF13, WDR47, SCARNA2, CFAP276, VAV3, ELAPOR1, NRK, SERPINA7, MIR595, CHIA, TTF2, CD101, MIR942, TRIM45, VTCN1, GPR61, SYPL2,
CYB561D1, ATXN7L2, AMIGO1, GNAI3, PSMA5, GNAT2, MIR197, NHLH2, CASQ2, VANGL1, AMPD2, TSHB, TSPAN2, CELSR2, PSRC1, SARS1, MYBPHL, SORT1, CHIAP2, MAGI3, CLTA, MELK, CCIN, FBXO11, CDC42EP3,
BEX4, TCEAL3, TCEAL1, TCEAL4, MORF4L2-AS1, MORF4L2, WNK1, LRPPRC, STON1, FOXN2, GNE, PPP1R21, KCND3, SIRT6, CREB3L3, MAP2K2, MAGOHB, LINC01121, MIR548AD, KLRA1P, TAS2R31, PRH1, PRR4, TAS2R10, TAS2R9,
OR6K6, TAS2R20, TAS2R50, OR6N2, OR6N1, TAS2R13, PRH2, TAS2R14, OR6K2, MNDA, CYP1B1, OR6K3, TAS2R19, OR10Z1, SPTA1, MIR4522, WSB1, CD58, NGF, ESYT2, MIR5707, MAN1A2, MIR320B1, CD2, NCAPG2,
HNMT, SLC22A15, ATL2, ATP1A1, ATP1A1-AS1, CDKN1B, MSH6, PREPL, PPM1B, SLC3A1, LHCGR, OR10K2, OR10T2, OR10R2, OR10K1, CD1B, CD1E, SIX3, SIX2, ETV3, CYCSP52, ETV3L, LOC728819, MIR765, LRRC71,
DYNC2LI1, ABCG5, ARHGEF11, PLEKHH2, RECK, INSRR, SH2D2A, NTRK1, LOC100288911, PEAR1, CALM2, GLIPR2, LINC01118, LINC01119, MCFD2, TTC7A, PYHIN1, LOC388942, LINC02898, OR2S2, RNF38, ANKRD24, TAS2R8, TAS2R7, CYP1B1-AS1,
SPATA31A1, ERC1, MAB21L3, OR6Y1, OR10X1, CDKL4, OR6P1, SRBD1, KCNG3, TENT5C, PTGFRN, HNRNPLL, IGSF3, TBC1D3P5, SPAG8, FAM221B, HINT2, TMEM8B, HRCT1, SPAAR, OR13J1, GEMIN6, LOC375196, MORN2, DHX57,
ARHGEF33, SOS1, TMEM247, ATP6V1E2, CRIPT, RHOQ, PIGF, VRK2, MIR613, GPR19, GTF2A1L, CD5L, CD1C, CD1A, LOC646268, ERLEC1, CHAC2, FCRL1, SYCP1, STON1-GTF2A1L, WDR3, SIKE1, ABCG8, STPG4, CRABP2,
MRPL24, METTL25B, ISG20L2, GPATCH11, HDGF, STRN, FEZ2, HEATR5B, PRCC, PJA1, VIT, OR10J3, EPCAM, MIR559, KCNK12, AIM2, FCER1A, TTC24, NAXE, GPATCH4, CADM3-AS1, IFI16, ACKR1, CADM3, HAPLN2,
IQGAP3, YBX3, BEX2, BEX3, TCEAL9, TCEAL7, TCEAL5, TCEAL8, CEBPZ, SULT6B1, CEBPZOS, EIF2AK2, MSMP, EBI3, NPR2, CREB3, TLN1, TPM2, CA9, GBA2, RGP1, CAMKMT, MAP4K3, ADORA3, PARP11,
LOC100507424, RHNO1, FOXM1, MIR3976HG, MIR3976, TMEM200C, FSHR, TBX15, MSH2, OR10J1, CRP, APCS, WARS2, FCRL6, DUSP23, CFAP45, VSIG8, SNHG28, SLAMF8, FBXO33, EPAS1, SOCS5, FCRL2, PHTF1, FCRL5,
MTA3, PRKCE, HAAO, OXER1, LAMA1, SYT6, LINC00668, LMBRD1, CD1D, MIR3682, GPR75, PSME4, GDAP2, FCRL4, GPR75-ASB3, KIRREL1, ASB3, MIR217, MIR216A, EFEMP1, TRIM33, NRAS, CSDE1, SPAG17, RUSC2,
CIMIP2B, RPS27A, MTIF2, PRORSD1P, FANCL, CLHC1, LINC01252, TSACC, PMF1, BGLAP, PMF1-BGLAP, PAQR6, CCT3, PRKD3, NDUFAF7, VHLL, SMG5, GLMP, TMEM79, QPCT, PKDCC, CFAP36, PPP4R3B, NES, BCAN,
APOLD1, MEF2D, SLC8A1, DDX47, TESK1, MIR4667, CD72, MIR614, LOC100506314, GPRC5D, HTR7P1, DUSP12, RAB40A, MIR4654, RMDN2, SPATA31F2P, DCLRE1B, BCL2L15, PTPN22, OLFML3, AP4B1, RSBN1, AP4B1-AS1, HIPK1, CLEC1B,
CD69, LOC374443, CLEC2A, CLEC2B, CLEC12B, CLEC12A, KLRF2, KLRF1, KLRB1, CLECL1, CLEC2D, SLC25A44, SEMA4A, CTTNBP2NL, CCDC85A, CRIM1, LINC00622, FAM234B, GSG1, NRCAM, LOC728730, ATP8B5P, LOC283440, NRIP2, ITFG2,
FKBP4, DUSP16, COL9A1, LINC01122, CREBL2, ADAM30, B3GALT1, LINC00526, LINC00667, AKAIN1, ZBTB14, FANCG, ATOSB, VCP, STOML2, PIGO, EPB41L3, OR10J5, DDX12P, TAGLN2, LINC01133, IGSF9, KCNJ10, PIGM, IGSF8,
ATP1A2, KCNJ9, RTN4, SLAMF9, TSPAN9, PRMT8, CRACR2A, CACNA1C-IT3, FCRL3, SLAMF6, DCAF8, PEA15, CASQ1, AMPD1, PNPT1, MIR216B, ATF7IP, DENND2C, BCAS2, MIR4317, LINC01387, FGF2, MIR9-1HG, MIR9-1, RHBG,
PLEKHG1, TMIGD2, SHD, FSD1, YJU2, SCARNA4, SPATA31G1, DNAJB5, PHF24, SNORA80E, CACNA1C-AS1, TMEM178A, KHDC4, SIT1, RPL13AP20, FCRLB, HEBP1, IL2, IL1RAPL2, ADAD1, IL21, CETN4P, BBS12, OLR1, THUMPD2,
BLTP1, CCDC107, RMRP, ARHGEF39, MIR4747, CLEC1A, CLEC9A, CLEC7A, PRDM5, GABARAPL1, MPND, ARHGAP28, STAP2, RAB25, LAMTOR2, MEX3A, COL19A1, DPP9, DPP9-AS1, ZNF697, LOC642846, COX7A2L, TSPYL6, OLFML2B, LINC01618,
DYNC2I1, RASL11B, RIT1, SYT11, SH3GL1, TULP3, NOS1AP, NOTCH2, HMGCS2, NBPF7P, REG4, PAX5, UNC13B, UHRF1, TAS2R30, LINC01559, POU5F1P4, STAMBP, C2orf78, DUSP11, ACTG2, TPRKB, TICAM1, DGUOK, CFAP126,
PEX19, FCRLA, NHLH1, MTHFD2, TET3, MOB1A, BOLA3-DT, BOLA3, CACNA1C-AS4, HAO2, HSD3B2, HSD3B1, H2AJ, H4C16, WBP11, GUCY2C, PLBD1, SMIM43, ANXA5, PP12613, MIR7-3, MIR7-3HG, CCNA2, EXOSC9, NUDT6,
BBS7, LINC00987, PZP2P, PZP, TRPC3, FEM1A, HK2, SEMA4F, TACR1, RXFP4, KDM4B, MGST1, DCP1B, LINC00940, POLE4, MIR3649, FAM135A, LBX2, PCGF1, TLX2, LBX2-AS1, WBP1, DQX1, MOGS, TTC31,
CCDC142, MRPL53, INO80B-WBP1, C2orf81, WDR54, INO80B, RTKN, WNT5B, TMEM52B, GPRC5A, SSR2, EGR4, EML4, SLAMF7, LINC00689, RPL23AP32, KLRD1, UBQLN4, LINC00942, RAB11FIP5, FBXL14, KLRC4, KLRC1, LMNA, ANKRD50,
DOK1, M1AP, ZNF705A, CLEC4A, POU5F1P3, PRB4, PLEKHG6, TNFRSF1A, IFFO1, GAPDH, MRPL51, SCARNA10, NCAPD2, LINC00937, ARRDC5, PLIN3, VAMP1, LRP6, SDHC, MPZ, EMP1, MIR4746, UBXN6, CHAF1A, CD84,
SLAMF1, GON4L, MIR555, LRRC23, SLC8A1-AS1, LOC100506585, LY9, NIT1, KLHDC9, B4GALT3, PFDN2, UFC1, DEDD, USP21, PPOX, ADAMTS4, AUP1, LOXL3, HTRA2, TAS2R42, SUMO1P3, PHC1, M6PR, CLEC6A, KLRG1,
RIMKLB, SDHAF4, NCSTN, COPA, LAG3, PTMS, VANGL2, CD4, ATN1, C12orf57, ART4, C12orf60, SMCO3, PTPN6, MIR200C, MIR141, ENO2, PHB2, SCARNA12, C1RL-AS1, C1RL, RBP5, C1R, EMG1, LPCAT3,
C1S, CNTNAP3, SCNN1A, LTBR, CD27, TAPBPL, CD27-AS1, STRAP, PPAT, SCN7A, CD9, PAICS, RERG, ARL9, SRP72, L3MBTL4, A2M-AS1, A2M, LINC00612, KSR1, MIR5000, AASDH, XIRP2, HSD3BP4, HDGFL2,
ARHGEF2, MAD2L1, GALT, LRTM2, PLIN4, SLC4A5, DCTN1, DCTN1-AS1, MIR561, CCL19, CCL21, CCL27, SPATA31F1, IL11RA, CIMIP6, EML6, NDNF, EMX1, CCT7, FBXO41, KLHL41, BBS5, FASTKD1, LMO3, SMYD5,
NOTO, PRADC1, SPR, MSTO1, DYSF, ZNF638, FOXJ2, C3AR1, NECAP1, PIANP, NANOG, NANOGNB, CLEC4C, ING4, MANSC1, LOH12CR2, ACRBP, NOP2, LPAR5, CHD4, SCARNA11, CERS6, FCER1G, TOMM40L, MIR5187,
APOA2, NDUFS2, NR1I3, ADIPOR2, METAP2, MIR4774, GNB3, GPR162, P3H3, TPI1, CDCA3, SPSB2, USP5, DSTNP2, RUSC1-AS1, ARHGAP30, USF1, NECTIN4, TSTD1, ITLN2, F11R, RUSC1, ITLN1, PKLR, FDPS,
HCN3, ACSM4, CD244, CLK2, ENTREP3, SCAMP3, COPS7A, CLEC4E, CLEC4D, AICDA, MFAP5, A2ML1, CD48, CNTFR-AS1, SIGMAR1, ARID3C, DCTN3, RPP25L, CLSTN3, PEX5, ERP27, ARHGDIB, PDE6H, MGP, EPS8,
PTPRO, SPMAP2L, EVA1A, TNIP3, ALMS1, CFAP210, PHOSPHO2, PPIG, CERS6-AS1, SFXN5, ASH1L-AS1, TMTC2, PHGDH, FIGN, OR5W2, DHRS9, VIPR2, ZNF384, CD163, CD163L1, NAT8, CYP26B1, TTC21B-AS1, LOC100506124, TTC21B,
SCN1A, DPPA3, APOBEC1, GDF3, STK39, BCL2L14, PCP4L1, SKP1P2, GRIN2B, RPL13P5, MLF2, LRG1, LINC01061, PLIN5, REST, RERGL, CBX3P2, CACNA2D4, EFNA4, ADAM15, DCST1, LOC100505666, EFNA3, CEP135, SPC25,
EXOC1, NOSTRIN, MIR3134, LOC644145, G6PC2, MPHOSPH10, PAIP2B, NDUFA9, DYRK4, AKAP3, LOC727896, LPIN2, GXYLT1, DERA, DLGAP1-AS5, ABCB11, SPRY1, MIR92B, MUC1, THBS3, MTX1, SCN3A, SEMA6B, LINC01091, PTGER4,
EMILIN2, GRB14, TMSB15B, CRACD, MROH2B, STYK1, SCN9A, TTC33, GULP1, NOA1, SPINK2, IGFBP7, POLR2B, RPL37, LOC100506548, SNORD72, CARD6, PRKAA1, GCFC2, PMVK, SCFD2, CKS1B, LENEP, MIR4258, PYGO2,
PBXIP1, SHC1, FLAD1, PDE5A, ZBTB7B, DCST2, KLHL23, PHOSPHO2-KLHL23, CSRNP3, DNAAF10, PNO1, GALNT3, ASH1L, LRP2, LINC01126, ZFP36L2, FERRY3, RAD51AP1, KCNA6, GALNT8, FGF6, DDAH1, RIMOC1, FBXO4, SLC38A11,
HMGCS1, CCL28, KRTCAP2, EFNA1, TRIM46, DPM3, SLC50A1, MIR3974, LOC645513, SNORA70F, ZCRB1, KLRK1, KLRC4-KLRK1, VGLL3, KCNA1, SELENOP, KCNA5, DLGAP1-AS3, C7, ANO2, IGFBP7-AS1, PLCXD3, RACGAP1P1, DBX2, CHRNB2,
ADAR, SSB, METTL5, C1D, BMP10, ARHGAP25, CNRIP1, PLEK, PROKR1, PPP3R1, SPRR4, SPRR1A, LOC654342, SNAR-H, FGF23, MAP3K5, PLEKHA8P1, OXCT1, MYOM1, GDNF, PDCL2, CCDC152, NMU, LOC648987, LOC153684,
NIM1K, ANXA2R, LOC100132356, ZBTB35, GHR, THOC3, TMEM267, KCNN3, C5orf34, NTF3, PDZRN4, PAIP1, KDR, PPHLN1, PRICKLE1, LINC01124, SP5, FBXO48, SPRR2G, SPRR2C, LORICRIN, LELP1, PRR9, SPRR2F, IL7R,
DAB2, SPRR3, SPRR1B, SPRR2D, SPRR2A, SPRR2B, SNORA36C, NFU1, LOC100133920, LOC646719, GFPT1, SLC1A3, SPEF2, HSPA6, C9, GKN2, MIR3126, MIR4436A, BORCS5, UBR3, YAF2, CPLANE1, NUP155, VWF, NIPBL,
IVL, LRRK2, SRD5A3-AS1, SCN2A, MYL12A, MYL12B, THADA, MCEE, ATF6, HLA-DQB1, PEX7, TIPE1, MYDGF, NELL2, LNX1-AS1, S100A7P3, LNX1-AS2, ETV6, S100A7A, GORASP2, GAD1, SMCHD1, PGLYRP3, SLC2A13, PGLYRP4,
FYB1, SHE, UBE2Q1, CAPSL, SPRR2E, ETAA1, ANTXR1, FAM86C2P, SKP2, MIR580, MEIS1-AS3, MIR4778, GKN1, FCGR2A, NADK2, ATP1A4, EGFLAM-AS4, WDR70, LMBRD2, UGT3A2, UGT3A1, EGFLAM, FIP1L1, TIGAR, KIF21A,
HOPX, SRD5A3, ANO6, TMEM165, CLOCK, DLGAP1-AS1, S100A7, RNU6-35P, TGIF1, RGPD4-DT, TWF1, NNT, LNX1, MIR3650, IRAK4, PUS7L, DCAF17, METTL8, REDIC1, S100A9, TLK1, ABCD2, MYO3B, TGFA, ANKRD53,
OR7E91P, TEX261, CD207, CLEC4F, FIGLA, ATP6V1B1, RICTOR, TDRD10, SNRNP27, AAK1, TTC23L, RAD1, DNAJC21, BRIX1, AGXT2, LOC644838, LIFR, FAM66C, MRPL19, RANBP3L, EXOC6B, SPTBN1, KDM3A, RPL31P11, COBLL1,
ADGRB3, UNC93B1, GSTM2, KIT, NAT8B, SSH3, ANKRD13D, RPS27, DENND4B, SLC39A1, RAB13, JTB, CRTC2, CREB3L4, GRK2, S100A8, TMEM117, VAX2, S100A6, ADD2, IL6R, MXD1, ASPRV1, ADAMTS20, REG1B,
H2BW2, SLC27A3, GATAD2B, REG3G, PRLR, TNXA, CYP21A1P, CYP21A2, C4B, DXO, WHR1, C4B_2, C4A, SKIC2, AFG2A, ILF2, NPR1, MIR1236, NELFE, SNAPIN, CHMP3, NUDT8, LTAP1, HAX1, UBAP2L,
RAI14, TEAD4, S100A13, S100A14, S100A16, S100A1, ALDH3B1, MIR4691, NDUFS8, TCIRG1, QRFPR, SLC25A12, DYNC1I2, AQP10, ATP8B2, OSMR, POLD4, UNC50, COA5, MGAT4A, KDM2A, SPMIP9, EIF2AK3, PCYOX1, SNRPG,
TIMCC, TIA1, S100A5, S100A4, S100A3, S100A2, CFAP141, TPM3, MIR190B, TXNDC9, TBC1D10C, PPP1CA, CARNS1, INTS3, H2BW1, SNORD48, HSPA1B, NEU1, SNORD52, SNHG32, CFB, EHMT2, HSPA1A, SLC44A4, ZBTB12,
C2, CHTOP, HSPA1L, LSM2, LOC90784, GSX2, CAPZA3, PLCZ1, REG1A, MIR4779, MRPL35, COX18, RNF103, RAPGEF4-AS1, ALDH3B2, TBX10, METAP1D, FCGR3A, GGT8P, C2orf15, LIPT1, MITD1, MRPL30, FOXI3, RPIA,
ANKRD36BP2, LOC1720, ACY3, COL18A1

Low copy number (543):
LINC00534, SORCS1, MGST2, TPD52L1, GATB, DIPK1C, MAML3, PPP5D1P, IFNGR1, TBC1D5, CLDN11, GPR160, SEC62, SAMD7, LRRC34, LOC100128164, MYNN, ACTRT3, IRX1, LINC01020, ST7L, MIR569, SLC2A2, EIF5A2, NUDT2,
SPMIP6, MYORG, FAM219A, KIF24, ENHO, DNAI1, MIR2052, FLJ39080, LOC100130301, RPL7, RDH10, STAU2-AS1, ELOC, TMEM70, GDAP1, UBE2W, ZFHX4-AS1, RMDN1, ATP6V0D2, E2F5, CA1, RBIS, CA13, CA2, CA3,
LRRCC1, DCAF4L2, PI15, HNF4G, MAPKAPK2, PSKH2, SMAD2, THEMIS, FAM227B, MAP3K13, RDH13, PRKCI, PHC3, LRRC31, TERC, SLC6A3, MRPL36, MIR4277, CLPTM1L, MIR4457, NDUFS6, MIR4635, IRX4, SLC6A18, SLC6A19,
MIR5708, SLC12A7, NKD2, LOC100506688, LINC01019, IRX2-DT, IRX2, MRPS28, TPD52, NCMAP, ICE1, LRRIQ4, RPL22L1, PEX2, FABP4, FABP9, FABP12, PMP2, FABP5, SNX16, SLC10A5, ZFAND1, IMPA1, CHMP4C, IL15,
NOAZFP, SMARCA5, GUSBP5, LY96, IL7, PKIA, WWP1, HEY1, MSTO2P, DAP3, MIR5681B, MIR5681A, TERF1, CPNE3, GHSR, CLCC1, SKIL, ZBTB10, MAGEF1, SLC7A14, GPR158, SDHAP3, REXO1L1P, SLITRK3, HLA-DPB1,
TERT, MYLIP, MIR4639, SOD1, SCAF4, ELMOD2, UCP1, CLGN, FGF12, USP38, ZNF704, MIR548AI, HTR3E, POLR2H, FAM131A, CLCN2, CHRD, SNORD66, DVL3, THPO, EIF2B5, CAMK2N2, ABCC5-AS1, ABCF3, EIF4G1,
PSMD2, HTR3D, ZC2HC1A, FLJ46066, MCCC1, B3GNT5, LAMP3, SNHG33, ATP11B, GRIA4, CNGB3, PARL, C4orf51, MMAA, GYPA, STMN2, CRISPLD1, HHIP, HHIP-AS1, ABCE1, MSC, LINC01095, KCNJ11, TNFSF10, NCEH1,
ECT2, TRAM1, ADAMTS16, TMEM212, LOC728613, SLC9A3-OT1, MIR4456, EXOC3-AS1, EXOC3, SLC9A3, BRD9, RTP4, RPL39L, SST, RTP2, LOC100131635, EPHB3, EHHADH-AS1, C3orf70, CNTNAP4, AHSG, TBCCD1, CRYGS, FETUB, LOC253573,
SNORA81, SNORD2, SNORA4, MIR1248, ADIPOQ-AS1, ADIPOQ, SNORA63, EIF4A2, RFC4, HRG, EHHADH, ARHGAP39, LRRC14B, JPH1, DCUN1D1, LSM6, NPY2R, TPRG1-AS2, GYPE, SCOC-AS1, SCOC, POU4F2, ZFHX4, MIR1973, ABCC5,
MAP6D1, HTR3C, ALG3, MIR1224, VWA5B2, LOC392232, MPPED2, FAT1, SOX2, MCF2L2, SOAT1, PI4KAP2, OR2T35, CNTFR, SNORA24, NDST3, SNHG8, TPTE, C4orf33, SBSPON, BAGE2, BAGE4, BAGE3, PRDM14, OTUD4,
JADE1, TDO2, ASIC5, GUCY1B1, RTP1, MASP1, PYDC2, CCDC50, RAB6B, TRPA1, ANAPC10, LPCAT1, MYOZ2, PDCD6, AHRR, BCL6, NMRAL2P, TRA2B, PLEKHG4B, RNU6-33P, RNU6-34P, LOC100132891, SI, PLRG1, FGG,
FGA, MIR4789, HSPA4L, PLK4, MFSD8, ABHD18, INTU, SLC25A31, CEP170P1, TMEM215, PDE9A, PCDH18, MAP9, TRAM1L1, LPP-AS2, FLJ42393, LRAT, RBM46, PTPRK, MAB21L2, MIR551B, TBC1D9, KLHL24, ECE2, AP2M1,
TTC29, SFRP2, TLR2, RNF175, ANKRD62P1-PARP4P3, SLCO5A1, ARLN, METTL14, FABP2, PLD1, DNAJB11, OSTN, LINC00616, SLC7A11-AS1, NOCT, LACTB2, LOC286190, IGF2BP2-AS1, SENP2, KNG1, IGF2BP2, TAF1L, FAT4, MIR2054, UTS2B,
FGB, CCT8L2, PCDH10, TNIK, TIGD4, SETD7, MIR3140, LRRC77P, PDCD10, ZBBX, SERPINI2, GOLIM4, ANXA2P1, FREM3, PGRMC2, GYPB, BCHE, MIR4453, MIR4453HG, SLC7A13, MMP16, BANP, SMAD1, STAU2, PRSS12,
SLC7A11, PRMT9, NCOA7, USP53, TMEM41A, VPS8, HELT, DUX4L7, ATP6V1E1, CECR2, BTBD9, SOX2-OT, HSFY1P1, RAB33B, GBF1, SERPINI1, WDR49, CYBRD1, MGARP, NDUFC1, MND1, TRIM2, TPRG1, YEATS2, KLHL6,
TMEM184C, NCOA2, SPATA16, MIR4799, PRSS48, SNORD73A, SDHA, CCDC127, DGKG, CECR3, TMEM121B, HDHD5-AS1, GUCY1A1, RPH3AL, LARP1B, TPTEP1, EDNRA, POLB, CEP72, RNF150, GAB1, XKR9, TAFA4, FHDC1, RPS3A,
SH3D19, LINC00558, TOPORS, TZMP1, NDUFB6, SLC38A8, ETV5, ADA2, IL17RA, CECR7, HDHD5, LOC100134368, NME4, PGAP6, TMEM154, RIGI, PABPC4L, MIR548T, LOC340017, ELF2, FHIP1A, RALYL, SYNPO2, DCHS2, ZDHHC11,
BCL2L13, ACO1, ARFIP1, SCLT1, POLR1HASP, MRPL28, ABCC6P2, IKBKB, TMEM131L, GRIA2, FBXW7, LINC00499, GLRB, AGBL4, OR2T27, SLC10A7, GAB4, HBQ1, HBA1, HBA2, HBM, PDGFC, POLR3K, SNRNP25, TIAM1,
FMN1, PPID, C4orf46, ETFDH, NAF1, RIN3, MIR3688-2, MIR3688-1, PAG1, FNIP2, LOC728554, TMEM144, RXFP1, FNDC3B, GASK1B, LUC7L, CNBD1, ZFP14, TKTL2, TMA16, RAPGEF2, MPG, KCNB2, EGFEM1P, PDIA2,
ARHGDIG, ZNF827, HBZ, DUX4L4, ROBO2, TRIP13, BCL2, ANP32CP, RHBDF1, LIPH, NPRL3, NAALADL2-AS3, DGAT2L6, DAGLB, NPY1R, NPY5R, XKR3, RGS11, DCLK2, PSG9, ARHGAP10, MIR578, MSMO1, GK3, FAM218A,
AXIN1, FAM234A, PDE8B, TRIM61, KLHL2, TRIM60, APELA, TMEM192, BCRP2, NR3C2, SETD2, ANKRD20A4P, BAGE, TPPP, SPMIP2, SEC24D, TLL1, HPF1, CBR4, CPE, ANXA10, DDX60, CASP3, FRG2, SH3RF1,
SLED1, LINC01093, DDX60L, LOC728175, AADAT, LPP, LOC731424, MIR3945, CENPU, HSP90AA6P, PSG4, LRBA, NEK1, LOC100506122, MFAP3L, PRIMPOL, LOC440896, CLCN3

Set: NCIH23
